Organism: Homo sapiens
Source: Harmonizome dataset Reactome Pathways 2014
Set type: pathway

Genes (118):
EDEM2, ST6GALNAC6, PMM2, MOGS, ST8SIA6, ALG10B, B4GALT6, ST3GAL6, DHDDS, DDOST, CALR, ALG9, NEU2, GLB1, DOLK, MAN1A1, ALG1, TUSC3, MVD, ALG10, RPN1, NPL, ST3GAL4, SEC24A, CANX,
PRKCSH, MPDU1, GMPPB, B4GALT4, ST6GALNAC1, NEU3, DAD1, SEC13, SLC35A1, UGGT2, ST3GAL1, MANEA, B4GALT5, FUT8, DPM2, MGAT5, DPM1, MAN1B1, ST3GAL2, UAP1, DPAGT1, MGAT4C, ALG3, SAR1B, PGM3,
B4GALT3, EDEM3, SEC24C, SEC24B, GFPT1, NEU1, B4GALT1, GFPT2, ST8SIA1, RPN2, MGAT4A, CMAS, ALG6, MAGT1, ALG5, ALG2, LMAN1, MAN2A1, DPM3, NEU4, MGAT1, ALG14, MPI, MAN2A2, ST3GAL3,
CTSA, MGAT2, MAN1A2, GMPPA, MLEC, SEC31A, ST6GALNAC3, ST8SIA2, ALG12, MAN1C1, PREB, SEC23A, GNE, NANP, STT3A, ST6GALNAC2, ALG13, ALG11, ST6GALNAC5, SEC24D, UGGT1, ST8SIA5, ST3GAL5, MCFD2, DOLPP1,
RFT1, NANS, GANAB, ALG8, ST6GAL2, MGAT4B, ST8SIA3, B4GALT2, GNPNAT1, PDIA3, ST8SIA4, ST6GAL1, PMM1, ST6GALNAC4, SRD5A3, MGAT3, EDEM1, SLC17A5

Gene set: Defective MOGS causes MOGS-CDG (CDG-2b)
